# EN2 human tf ARCHS4 coexpression

Organism: Homo sapiens
Source: Enrichr library ARCHS4 TFs Coexp
Set type: genes whose expression correlates most with the named gene across public RNA-seq samples
Resource: http://amp.pharm.mssm.edu/archs4

Genes (299):
ABHD17C, AC003080.4, AC008522.1, AC013267.1, AC016712.1, AC026271.5, AC073052.1, AC108925.1, AC136616.1, ACYP1, AGPAT4, AL354828.2, ARHGAP21, ARK2C, ARMC8P1, ATP9A, AUTS2, B3GALT1, BASP1, BEX3, BEX5, BRSK2, BTG3, C14orf132, C2orf80,
C9orf153, CACNG7, CADM4, CAGE1, CAMSAP2, CAMTA1, CBLN4, CCDC184, CCDC28A-AS1, CCDC59, CCNI, CDH2, CDO1, CDON, CELF4, CENPF, CENPV, CEP97, CIMIP2A, CNTFR, CRB2, CSNK1E, CSRNP3, CTD-2200P10.1, CTD-2574D22.6,
CTNND2, DACH1, DBR1, DCAF12L2, DCLK1, DCLK2, DDC, DENND2A, DHFR, DIPK2A, DISP2, DNAJB1, DPYSL4, DPYSL5, DTX4, DYNC1I2, DYNC1LI2, EBF3, EFCC1, EFNB2, ELAVL2, ELAVL3, ELAVL4, ELMOD1, EMC3-AS1,
EN1, EPHB2, ERC2, EXOC5P1, FABP7, FAM110D, FAM161A, FAT3, FEV, FEZ1, FIGN, FJX1, FMC1, FOXA2, FRMD4A, FRMPD2B, FZD3, GAP43, GAPDHP29, GBX2, GFRA1, GPC2, GPR157, GPR173, GRIA1,
GRID1, GRIN2D, GTF2IP1, GTSE1, H2AC25, H3-3A, H4C3, HES1, HES5, HEY1, HMGB1P12, HMGN1P35, HNRNPDL, HSP90AA1, HSPA1A, HSPE1, ID4, IFT56, IGDCC3, IL1RAPL2, ILDR2, IMMP1L, INSC, INSM1, IQUB,
IRX1, IRX2, IRX5, ISCA2P1, ITSN1, JUN, KAZN, KCNIP1, KCNMB3P1, KIAA0408, KIF15, KIF1B, KLF2P2, KLHDC8A, LMX1A, LMX1B, LRFN2, LRRD1, LRRTM1, LUC7L2, LYPD1, MAGED4B, MAP2, MAP6, MAPK6P3,
MARCKSL1, MEX3A, MID1, MIR9-1HG, MN1, MSANTD3-TMEFF1, MSX1, MTHFD2P7, MYEF2, NCAM1, NEFL, NES, NETO2, NF1P9, NHLH2, NKAIN3, NKX6-1, NLGN3, NOVA1, NOVA2, NPAS3, NR2F1, NR2F2, NR4A2, NRDE2,
NREP, NTM, NTN1, NTRK2, OTX1, OTX2, PAQR9, PBX1, PCDH8, PCDHGB6, PCGF2, PEG10, PEG3, PHLPP2, PITX3, PLCL1, PNMA6A, PNOC, POU3F2, POU3F3, POU3F4, POU4F1, PSD3, PSPC1P1, PTCH1,
PTN, PTPRD, PTPRO, QKI, RAD51AP1P1, RADIL, RAP2A, RCN2, RFPL3, RFX4, RND2, RNF182, RNF5P1, RP11-10G12.2, RP11-159H10.1, RP11-18M17.1, RP11-235E17.2, RP11-320A16.1, RP11-382A20.3, RP11-39E3.4, RP11-54C4.2, RP11-73B8.2, RP13-383K5.4, RP13-395E19.4, RP5-994D16.11,
RPL12P28, RPL35AP31, RPL36A, RPL37, RPL37A, RPL6P2, RPL9, RPRML, RPS20P22, RTN4, RUFY3, SAPCD1, SCHIP1, SCN3A, SDHC, SDK1, SEMA5B, SEPTIN3, SERTAD4, SETBP1, SHH, SHISA6, SKA2P1, SLC18A1, SLC51A,
SLITRK4, SNTG1, SOX1, SOX12, SOX2, SOX21, SOX9, SPON1, SRGAP1, SRGAP3, STMN1, STMN1P1, STMN2, STOX2, SULT1C2, TAPT1, TCEAL5, TCEAL7, TCF12, TENM3, TENM4, TMEFF1, TMEM178B, TMEM65, TMSB10,
TMSB15A, TOX3, TRIB2, TRIM48, TRIM67, TSPAN11, TTLL5, TUBA1A, TUBAP2, TUBB, TUBB2B, TYW2, U2AF1, UBB, UTP4, VANGL2, VEZF1, WSCD1, ZBTB20, ZC2HC1A, ZIC1, ZNF423, ZNF511-PRAP1, ZNF536
